GO term: histone acetyltransferase binding
Species: Homo sapiens
Database: Gene Ontology annotations
Description: Binding to an histone acetyltransferase.
Identifier: GO:0035035
Synonyms: histone acetylase binding
Parent terms: is a enzyme binding
Aspect: molecular function
Evidence codes: IBA biological aspect of ancestor; IDA direct assay; IEA electronic annotation; IPI physical interaction; ISS sequence or structural similarity

Genes annotated directly (18):
- BCAS3 (BCAS3 microtubule associated cell migration factor): enables, IPI with KAT2B PMID:17505058
- CITED2 (Cbp/p300 interacting transactivator with ED-rich tail 2): enables, IDA PMID:22735262
- ECD (ecdysoneless cell cycle regulator): enables, IDA PMID:19919181
- EGR1 (early growth response 1): enables, IPI with EP300 PMID:20018936
- EID1 (EP300 interacting inhibitor of differentiation 1): enables, IDA PMID:11073990
- FOXP3 (forkhead box P3): enables, IPI with KAT5 PMID:17360565
- GLI3 (GLI family zinc finger 3): enables, IPI with UniProtKB:P45481 PMID:10075717
- KANSL1 (KAT8 regulatory NSL complex subunit 1): enables, IBA
- KANSL1L (KAT8 regulatory NSL complex subunit 1 like): enables, IBA
- MEF2A (myocyte enhancer factor 2A): enables, IPI with EP300 PMID:20590529
- PAX6 (paired box 6): enables, ISS; IEA
- PCNA (proliferating cell nuclear antigen): enables, IPI with EP300 PMID:24939902; IPI with CREBBP PMID:24939902
- SIRT2 (sirtuin 2): enables, IPI with KAT2A PMID:12887892; IPI with KAT2B PMID:12887892
- STAT1 (signal transducer and activator of transcription 1): enables, IPI with EP300 PMID:26479788
- TAF7 (TATA-box binding protein associated factor 7): enables, IPI with UniProtKB:Q80UV9 PMID:11592977; IEA
- TRIM68 (tripartite motif containing 68): enables, IPI with KAT5 PMID:18451177
- TRIP4 (thyroid hormone receptor interactor 4): enables, IPI with EP300 PMID:25219498
- ZBTB7A (zinc finger and BTB domain containing 7A): enables, IEA; ISS PMID:15337766

Genes annotated directly: enables, IEA (8):
- SP1 (Sp1 transcription factor)
- MYOCD (myocardin)
- CEBPB (CCAAT enhancer binding protein beta)
- MED1 (mediator complex subunit 1)
- NR4A3 (nuclear receptor subfamily 4 group A member 3)
- MTF1 (metal regulatory transcription factor 1)
- CREB1 (cAMP responsive element binding protein 1)
- KAT2B (lysine acetyltransferase 2B)
